Organism: Mus musculus
Source: miEAA, NPInter mature

microRNAs (15):
mmu-miR-202-3p mmu-miR-322-3p mmu-miR-489-3p mmu-miR-878-3p mmu-miR-497a-5p mmu-miR-203-3p mmu-miR-15a-3p mmu-miR-693-3p mmu-miR-101b-3p mmu-miR-139-3p mmu-miR-687 mmu-miR-15b-3p mmu-miR-425-3p mmu-miR-101a-3p mmu-miR-3471

microRNA set: Mex3b
